# NONMMUG021280

Organism: Mus musculus
Source: miEAA, NPInter mature

microRNAs (3):
mmu-miR-1907, mmu-miR-31-5p, mmu-miR-6342
